# lateral sprouting from an epithelium

Organism: Mus musculus
Source: miEAA, miRPathDB GO Biological process mature

microRNAs (2):
mmu-miR-503-5p, mmu-miR-664-3p
